Set: growth hormone receptor complex
Species: Homo sapiens
Database: Harmonizome dataset COMPARTMENTS Text-mining Protein Localization Evidence Scores
Description: A receptor complex that consists of two identical subunits and binds growth hormone. (Gene Ontology, GO_0070195)
Set type: cellular component
Association: protein-cellular component associations from automated text-mining of biomedical literature
Measurement: association by text-mining

Genes (9):
GHR, CSF2RA, CTF1, LIFR, IL6R, PRLR, JAK2, PRL, CSF2
